Organism: Mus musculus
Source: Enrichr library KOMP2 Mouse Phenotypes 2022
Set type: genes associated with a phenotype
Resource: https://www.mousephenotype.org/

Genes (40):
Tmem127, Lypd2, Cib1, Ecm1, Bdp1, Usp32, Ampd1, Tnfrsf1a, Susd6, Bdkrb1, Tmem115, Cdc7, Cps1, Flnb, Kcnj6, Acvr2a, Aspscr1, Synj1, Dicer1, Csf3, Ulk3, Atl2, Rabggta, Pfkfb2, Pon2,
Fbxo10, Ube2b, Fstl1, Pkn1, Avp, Spata24, Hnrnph1, Glra2, Neurl4, Gfi1b, Ccr2, Rexo2, Cxcl9, Sdhb, Itgae

Gene list: Decreased Neutrophil Cell Number (MP:0000222)
